ZBTB21 (zinc finger and BTB domain containing 21)
Homo sapiens, ChEA3 tissue library, skin

Content: genes co-expressed with the factor in samples of this tissue

Co-expressed genes (300):
CPEB4, FCHO2, KLHL2, SPOPL, CCSER2, CTBS, KLF3, PNPLA8, GOLGA4, AFF4, KDM7A, IQGAP1, BRAF, HIPK3, RIMOC1, PIGA, LYSMD3, LNX2, HSPA4L, TJP1, CD2AP, SCYL2, CLIP1, IPMK, SDE2,
UFL1, SPAG1, OSBPL8, SLAIN2, OSBPL11, MED13, RAB27B, DST, PTP4A1, PELI1, JMY, RIOK3, PJA2, SGMS2, CCDC186, MFSD6, SHOC2, GTF2A1, TC2N, ABLIM1, ELF1, TTC39B, AP1AR, DDX3X, SH3BGRL2,
USP12, KIF5B, FAM135A, FEM1C, WASL, PCGF5, YWHAZ, RAB5A, MAP3K2, MAST4, GNAI1, STAM2, CCDC6, ZNF654, MBOAT2, SLK, RASSF9, RB1CC1, WDR47, OXR1, DOCK9, PTPN12, RLIG1, BICRAL, NCOA3,
PTBP3, FEM1B, PANK3, DNAJB9, NFIA, ERN1, KLF10, PPM1L, ELOVL7, EFCAB14, PPM1A, LRRC8B, SLC30A1, ELOVL4, ATP11B, C2orf69, NAMPT, NIPAL1, FZD6, MXD1, ARAP2, CAMSAP2, TMOD3, ZNF770, RNF6,
DSG1, APPL1, HIVEP1, C3orf52, SREK1IP1, DICER1, MYO6, SACK1B, AFTPH, ZNF662, PAQR3, RNF144B, FAM91A1, SVIP, RLF, CDC50B, MATCAP2, ZBTB33, TP63, FRS2, RAPH1, KLF5, RMND5A, MCM9, ZFAND1,
MIER3, INO80D, DSC3, CLDND1, MUC15, ZC3H11A, SLC9A2, NFIB, GPBP1L1, HOOK1, ABI1, MPP7, VPS4B, IKZF5, CLINT1, PDZD8, HECA, TPD52, ARHGAP5, RNF217, CLDN12, BAZ1A, VPS26A, NUDT4, RUFY2,
FAM8A1, RORA, STRN, CAST, MBIP, PLEKHA1, PCF11, MAL2, PM20D2, ME1, ZNRF2, CDK17, SIK1, RNF180, BACH1, ODR4, HOOK3, YES1, PLEKHG1, C9orf72, ZBTB43, ZNF292, ZFP36L1, NEBL, HIPK1,
ZC3H6, GABPA, CHMP1B, OSBP, HOMER1, PDCL, RASAL2, USP38, RP11-255H23.2, GCSAM, MRTFB, BCAP29, ZNF644, FBXO3, ZNF148, SNX16, MTF1, RASGEF1B, TET2, OCLN, HECTD1, SLMAP, WAC, ATL2, PEX13,
SH3D19, UFM1, HIVEP2, RETREG1, CCNI, ACAP2, MAP4K5, NHLRC2, PPP4R3B, ARL5A, LATS1, DDI2, RELCH, SRFBP1, CNOT6L, L3MBTL4, PIK3C2G, GAREM1, RAB3IP, CUL3, EXPH5, EXOC6B, ARHGEF12, ATF2, KMT2E,
EEF1AKMT2, TBC1D15, MAPK6, GPBP1, TRAPPC6B, PRKAA1, RC3H1, SNRK, TMEM123, GAPVD1, UBXN4, TMTC3, TMEM168, MARCHF7, RBM27, ZCCHC2, NADK2, CYP4X1, MCTP2, CHRAC1, GAN, SGMS1, VPS36, PPP4R3A, UBR3,
FOXO3, CD164, PIK3CA, NCKAP1, SH3GLB1, MED23, FHIP1A, AFF1, SMIM13, GPCPD1, SLC19A2, EEF1DP3, CARNMT1, HOMER2, SLC38A2, RAB18, JAG1, WAPL, RAB21, GALNT1, ZBTB6, SOS2, GABRA4, KLF11, PALMD,
MYO5C, EGR3, SEC24B, ELK4, TMEM65, CCDC146, GCH1, PPP2R2A, ASXL2, BCLAF3, RP4-713B5.2, EREG, ISOC1, MPZL3, LIN54, RALGAPA1, IBTK, MICAL2, RCAN3, ARHGEF35, EPB41L4B, CSDE1, ZNF117, EFR3A, CEBPG
